2-acylglycerol O-acyltransferase activity (GO:0003846)
Mus musculus, miEAA, GO Annotations indirect mature

microRNAs (5):
mmu-let-7b-5p, mmu-miR-181a-5p, mmu-miR-30e-5p, mmu-miR-324-3p, mmu-miR-425-5p
